# positive regulation of ATP-dependent activity

Organism: Escherichia coli K-12
Source: Gene Ontology annotations
Aspect: biological process
Evidence codes: EXP inferred from experiment; IDA direct assay

Any process that activates or increases the rate of an ATP-dependent activity.

Genes annotated directly (2):
- sspB (ClpXP protease specificity-enhancing factor): involved in, EXP PMID:14536075; IDA PMID:14536075
- rne (ribonuclease E): involved in, IDA PMID:15236960

Identifier: GO:0032781
Synonyms: positive regulation of adenosinetriphosphatase activity; positive regulation of ATPase activity; up regulation of ATPase activity; up-regulation of ATPase activity; upregulation of ATPase activity
Parent terms: is a regulation of ATP-dependent activity; is a positive regulation of molecular function
